Compounds and their targets, Probes & Drugs
Organism: Homo sapiens

PD117321: POL (biochemical pActivity 5.63); CYP46A1 (biochemical pActivity 5.18)
ICX5600004: POL (biochemical pActivity 5.64)
IQP-0528: POL (biochemical pActivity 5.64)
PD004935: POL (biochemical pActivity 5.65)
PD179620: POL (biochemical pActivity 5.72)
GS-9148: POL (biochemical pActivity 5.72; cellular pActivity 5.72)
PD180320: POL (biochemical pActivity 5.74)
PD178797: POL (biochemical pActivity 5.75)
PD180323: POL (biochemical pActivity 5.82)
PT-322: POL (biochemical pActivity 5.82)
PNU-104489: POL (biochemical pActivity 5.82)
HI-445: POL (biochemical pActivity 5.86)
R-1479: POL (biochemical pActivity 5.89)
PD243616: POL (biochemical pActivity 5.89)
PD004939: POL (biochemical pActivity 5.91)
DEOXYCYTIDINE TRIPHOSPHATE: POL (biochemical pActivity 5.91); POLG (biochemical pActivity 5.96)
CARBOVIR 5'-TRIPHOSPHATE, (-)-: POL (biochemical pActivity 5.92)
PD004938: POL (biochemical pActivity 5.93)
PD179574: POL (biochemical pActivity 5.96)
PD180321: POL (biochemical pActivity 5.96)
PT-310: POL (biochemical pActivity 5.96)
L 734005: POL (biochemical pActivity 5.98)
NM107: POL (biochemical pActivity 5.98); NS5B (cellular pActivity 5.55)
PT-302: POL (biochemical pActivity 6.0)
PD180327: POL (biochemical pActivity 6.0)
PD180335: POL (biochemical pActivity 6.02)
PD179439: POL (biochemical pActivity 6.06)
phenprocoumon: POL (biochemical pActivity 6.0; cellular pActivity 6.0); GAG-POL (biochemical pActivity 6.0); VKORC1 (inhibitor; biochemical pActivity 6.7; drug target)
HI-443: POL (biochemical pActivity 6.1)
SJ 3366: POL (biochemical pActivity 6.16)
HI-241: POL (biochemical pActivity 6.16)
PD178840: POL (biochemical pActivity 6.19)
TROVIRDINE: POL (biochemical pActivity 6.1; cellular pActivity 7.7)
STAVUDINE TRIPHOSPHATE: POL (biochemical pActivity 6.2)
PD242727: POL (biochemical pActivity 6.2)
PD011711: POL (biochemical pActivity 6.22)
HI-240: POL (biochemical pActivity 6.22)
PT-308: POL (biochemical pActivity 6.22)
PT-315: POL (biochemical pActivity 6.22)
PD179263: POL (biochemical pActivity 6.25)
